Organism: Homo sapiens
Source: Harmonizome dataset Reactome Pathways 2024
Set type: pathway
Association: protein-pathway associations from curated pathways
Measurement: association by literature curation

Genes (93):
ABL1 ADCY1 ADCY2 ADCY3 ADCY4 ADCY5 ADCY6 ADCY7 ADCY8 ADCY9 ADM AKT1 ANXA2 CALCRL CALM1 CAPN2 CAPNS1 CAPNS2 CDH5 CHUK CTNNB1 FLT4 FN1 FYN GNA11
GNAQ GNAS GNB1 GNB2 GNB3 GNB4 GNB5 GNG10 GNG11 GNG12 GNG13 GNG2 GNG3 GNG4 GNG5 GNG7 GNG8 GNGT1 GNGT2 IKBKB IKBKE IKBKG ITGA5 ITGAV ITGB1
ITGB3 KDR MAPKAP1 MLST8 MMP14 MTOR NFKB1 NFKBIA NLRP3 NOS3 P2RY2 PANX1 PDE4D PDPK1 PECAM1 PIEZO1 PIK3CA PIK3CB PIK3CD PIK3R2 PKN2 PPP2CA PPP2R1A PPP2R1B PPP2R2A
PRKACA PRKACB PRKACG PRKAR1A PRKAR1B PRKAR2A PRKAR2B PRR5 PTK2 PTPN1 RAMP2 RELA RICTOR STAT1 TLN1 TRPV4 VCL YAP1

Gene set: Cellular responses to mechanical stimuli
Link: https://reactome.org/PathwayBrowser/#/R-HSA-9855142
